Organism: Caenorhabditis elegans
Source: WormEnrichr library GO Cellular Component AutoRIF Predicted zscore
Set type: genes predicted for the term from their co-expression with genes already linked to it

Genes (200):
aakg-1 abcf-3 acl-8 agef-1 akap-1 alkb-8 ampd-1 attf-3 atx-2 azin-1 B0546.3 bris-1 cand-1 cct-3 cct-7 cdap-2 chc-1 clu-1 cmtr-1 cnt-1 copa-1 copb-1 copb-2 copg-1 ctps-1
cul-3 dgk-4 dhs-24 dock-11 drh-2 ears-1 eat-17 eat-6 eef-2 eelo-2 egl-4 ego-2 eif-3.B eif-3.I elo-3 epg-3 erm-1 F09E5.10 F59E12.16 F59E12.6 fln-1 gbf-1 gck-3 gcn-1 gdh-1
gly-7 gmps-1 gon-2 gpdh-3 gyf-1 hda-4 hecd-1 hipr-1 hpo-11 hpo-27 hsp-1 hsp-6 hsp-90 hum-1 iars-1 imph-1 K02F3.2 K04C2.2 kdin-1 klf-1 laf-1 larp-1 lec-1 lin-41 maph-1.1
marc-6 mars-1 max-2 mca-3 mma-1 mtm-10 ncr-1 nep-2 nhl-2 nkb-1 noa-1 nog-1 nol-6 nsun-2 nuo-5 nxf-1 ogdh-1 pad-1 par-1 pde-6 pes-7 pezo-1 phkb-1 phkg-1 pifk-1A
pis-1 pitr-1 pld-1 plx-1 pod-2 pph-5 ptpn-22 R148.3 rabx-5 rack-1 rbc-1 rbc-2 rde-12 rhgf-3 rike-1 rle-1 rme-1 rme-8 rpl-13 rpl-13A rpl-14 rpl-15 rpl-17 rpl-18 rpl-19
rpl-24 rpl-3 rpl-31 rpl-35 rpl-4 rpl-5 rpl-6 rpl-7 rpl-8 rpl-9 rplp-0 rpoa-1 rps-10 rps-11 rps-14 rps-15A rps-18 rps-20 rps-3 rps-3A rps-4 rps-5 rps-6 rps-7 rsks-1
scpr-1 scyl-1 sec-16A.1 sec-23 sec-24.1 skn-1 slmp-1 smg-1 snx-13 snx-3 spl-3 sqd-1 tat-5 tbc-14 tbc-17 tcer-1 tftc-1 tin-9.2 top-3B trm-2A tsg-101 tsn-1 ttc-7 tub-2 ubxn-3
unc-11 unc-116 uso-1 vbh-1 vgln-1 vps-50 W09D10.4 wars-1 Y17G7B.21 Y39A1A.22 Y41D4A.4 Y41D4B.4 Y50D7A.8 Y51F10.3 Y53F4B.18 Y54E2A.4 Y55B1AR.2 Y56A3A.2 Y71F9B.6 Y71G10AR.4 Y71G12B.13 Y75B8A.13 Y92H12A.5 zfr-1 zyg-8

Set: large ribosomal subunit (GO:0015934)
